Factor: ATF7 (activating transcription factor 7) (part 2 of 4)
Species: Homo sapiens
Database: GTRD 20.06
Method: at least one ChIP-seq meta-cluster of the factor in the promoter, -1000 to +100 bp from the transcription start site

Bound genes, continued:
ENSG00000182000, ENSG00000182057, ENSG00000182109, ENSG00000182912, ENSG00000184220, ENSG00000185168, ENSG00000186301, ENSG00000186448, ENSG00000188002, ENSG00000188185, ENSG00000188223, ENSG00000189423, ENSG00000196295, ENSG00000196605, ENSG00000196826, ENSG00000197099, ENSG00000197912, ENSG00000197943, ENSG00000198106, ENSG00000198948, ENSG00000199420, ENSG00000199480, ENSG00000200084, ENSG00000200488, ENSG00000200895,
ENSG00000202360, ENSG00000203307, ENSG00000203441, ENSG00000203546, ENSG00000203709, ENSG00000203761, ENSG00000203804, ENSG00000204055, ENSG00000204060, ENSG00000204685, ENSG00000204709, ENSG00000205464, ENSG00000205794, ENSG00000205976, ENSG00000206228, ENSG00000206828, ENSG00000212397, ENSG00000212978, ENSG00000213160, ENSG00000213172, ENSG00000213204, ENSG00000213228, ENSG00000213297, ENSG00000213430, ENSG00000213513,
ENSG00000213888, ENSG00000213904, ENSG00000214289, ENSG00000214347, ENSG00000214439, ENSG00000214525, ENSG00000214796, ENSG00000214826, ENSG00000214900, ENSG00000215067, ENSG00000215096, ENSG00000215154, ENSG00000215486, ENSG00000215589, ENSG00000215790, ENSG00000215838, ENSG00000215878, ENSG00000216324, ENSG00000216621, ENSG00000217404, ENSG00000217680, ENSG00000217746, ENSG00000217801, ENSG00000217825, ENSG00000217897,
ENSG00000218018, ENSG00000218902, ENSG00000218976, ENSG00000219222, ENSG00000219280, ENSG00000219608, ENSG00000220204, ENSG00000220412, ENSG00000220506, ENSG00000220541, ENSG00000220804, ENSG00000223398, ENSG00000223458, ENSG00000223473, ENSG00000223485, ENSG00000223508, ENSG00000223516, ENSG00000223546, ENSG00000223605, ENSG00000223635, ENSG00000223653, ENSG00000223725, ENSG00000223734, ENSG00000223768, ENSG00000223797,
ENSG00000223804, ENSG00000223993, ENSG00000224001, ENSG00000224032, ENSG00000224043, ENSG00000224063, ENSG00000224157, ENSG00000224162, ENSG00000224321, ENSG00000224412, ENSG00000224467, ENSG00000224505, ENSG00000224547, ENSG00000224555, ENSG00000224565, ENSG00000224579, ENSG00000224616, ENSG00000224647, ENSG00000224758, ENSG00000224897, ENSG00000224988, ENSG00000225226, ENSG00000225255, ENSG00000225259, ENSG00000225406,
ENSG00000225506, ENSG00000225511, ENSG00000225650, ENSG00000225727, ENSG00000225760, ENSG00000225806, ENSG00000225850, ENSG00000225880, ENSG00000225885, ENSG00000225914, ENSG00000225964, ENSG00000225969, ENSG00000225979, ENSG00000226067, ENSG00000226200, ENSG00000226212, ENSG00000226233, ENSG00000226239, ENSG00000226370, ENSG00000226435, ENSG00000226441, ENSG00000226536, ENSG00000226580, ENSG00000226747, ENSG00000226803,
ENSG00000226819, ENSG00000226822, ENSG00000226853, ENSG00000226933, ENSG00000226942, ENSG00000227014, ENSG00000227028, ENSG00000227036, ENSG00000227110, ENSG00000227138, ENSG00000227141, ENSG00000227195, ENSG00000227198, ENSG00000227245, ENSG00000227492, ENSG00000227508, ENSG00000227540, ENSG00000227634, ENSG00000227671, ENSG00000227702, ENSG00000227706, ENSG00000227745, ENSG00000227773, ENSG00000227775, ENSG00000227790,
ENSG00000227925, ENSG00000227946, ENSG00000228044, ENSG00000228076, ENSG00000228111, ENSG00000228175, ENSG00000228238, ENSG00000228242, ENSG00000228265, ENSG00000228274, ENSG00000228288, ENSG00000228293, ENSG00000228327, ENSG00000228350, ENSG00000228393, ENSG00000228404, ENSG00000228430, ENSG00000228572, ENSG00000228589, ENSG00000228624, ENSG00000228639, ENSG00000228667, ENSG00000228709, ENSG00000228782, ENSG00000228801,
ENSG00000228816, ENSG00000228823, ENSG00000228837, ENSG00000228839, ENSG00000228903, ENSG00000228917, ENSG00000228952, ENSG00000228956, ENSG00000228999, ENSG00000229016, ENSG00000229048, ENSG00000229052, ENSG00000229097, ENSG00000229119, ENSG00000229143, ENSG00000229273, ENSG00000229282, ENSG00000229336, ENSG00000229358, ENSG00000229388, ENSG00000229400, ENSG00000229468, ENSG00000229539, ENSG00000229612, ENSG00000229666,
ENSG00000229692, ENSG00000229758, ENSG00000229766, ENSG00000229862, ENSG00000229922, ENSG00000229931, ENSG00000230138, ENSG00000230140, ENSG00000230155, ENSG00000230185, ENSG00000230216, ENSG00000230258, ENSG00000230284, ENSG00000230309, ENSG00000230310, ENSG00000230385, ENSG00000230415, ENSG00000230438, ENSG00000230521, ENSG00000230530, ENSG00000230617, ENSG00000230630, ENSG00000230647, ENSG00000230658, ENSG00000230668,
ENSG00000230899, ENSG00000230952, ENSG00000231136, ENSG00000231138, ENSG00000231154, ENSG00000231170, ENSG00000231467, ENSG00000231471, ENSG00000231529, ENSG00000231544, ENSG00000231584, ENSG00000231643, ENSG00000231703, ENSG00000231739, ENSG00000231747, ENSG00000231770, ENSG00000231793, ENSG00000231856, ENSG00000231933, ENSG00000232063, ENSG00000232104, ENSG00000232162, ENSG00000232375, ENSG00000232504, ENSG00000232675,
ENSG00000232690, ENSG00000232874, ENSG00000232879, ENSG00000232897, ENSG00000232909, ENSG00000232947, ENSG00000233108, ENSG00000233170, ENSG00000233189, ENSG00000233292, ENSG00000233327, ENSG00000233352, ENSG00000233396, ENSG00000233405, ENSG00000233473, ENSG00000233509, ENSG00000233529, ENSG00000233626, ENSG00000233797, ENSG00000233806, ENSG00000233825, ENSG00000233846, ENSG00000233937, ENSG00000233975, ENSG00000234036,
ENSG00000234169, ENSG00000234174, ENSG00000234193, ENSG00000234233, ENSG00000234393, ENSG00000234494, ENSG00000234509, ENSG00000234784, ENSG00000234872, ENSG00000234928, ENSG00000235013, ENSG00000235035, ENSG00000235040, ENSG00000235042, ENSG00000235151, ENSG00000235181, ENSG00000235189, ENSG00000235303, ENSG00000235354, ENSG00000235361, ENSG00000235366, ENSG00000235513, ENSG00000235790, ENSG00000235811, ENSG00000235861,
ENSG00000235910, ENSG00000235911, ENSG00000235944, ENSG00000235945, ENSG00000236008, ENSG00000236021, ENSG00000236053, ENSG00000236244, ENSG00000236269, ENSG00000236318, ENSG00000236325, ENSG00000236352, ENSG00000236420, ENSG00000236514, ENSG00000236527, ENSG00000236591, ENSG00000236615, ENSG00000236617, ENSG00000236848, ENSG00000236930, ENSG00000237021, ENSG00000237054, ENSG00000237298, ENSG00000237352, ENSG00000237436,
ENSG00000237553, ENSG00000237590, ENSG00000237643, ENSG00000237646, ENSG00000237753, ENSG00000237775, ENSG00000237786, ENSG00000237797, ENSG00000237844, ENSG00000237864, ENSG00000237945, ENSG00000237980, ENSG00000238018, ENSG00000238123, ENSG00000238166, ENSG00000238199, ENSG00000238250, ENSG00000238290, ENSG00000238344, ENSG00000239332, ENSG00000239523, ENSG00000239899, ENSG00000239944, ENSG00000239969, ENSG00000240050,
ENSG00000240477, ENSG00000240875, ENSG00000240914, ENSG00000241146, ENSG00000241228, ENSG00000241641, ENSG00000241721, ENSG00000242073, ENSG00000242142, ENSG00000242162, ENSG00000242242, ENSG00000242337, ENSG00000242366, ENSG00000242444, ENSG00000242573, ENSG00000243058, ENSG00000243280, ENSG00000243479, ENSG00000243491, ENSG00000243802, ENSG00000243822, ENSG00000243828, ENSG00000244036, ENSG00000244167, ENSG00000244300,
ENSG00000244301, ENSG00000244513, ENSG00000244619, ENSG00000244668, ENSG00000244879, ENSG00000245261, ENSG00000245281, ENSG00000245322, ENSG00000245526, ENSG00000245552, ENSG00000245694, ENSG00000245904, ENSG00000245958, ENSG00000246250, ENSG00000246263, ENSG00000246627, ENSG00000246877, ENSG00000247199, ENSG00000247317, ENSG00000247324, ENSG00000248092, ENSG00000248161, ENSG00000248275, ENSG00000248587, ENSG00000248682,
ENSG00000248740, ENSG00000248794, ENSG00000248884, ENSG00000248925, ENSG00000248996, ENSG00000249068, ENSG00000249069, ENSG00000249071, ENSG00000249096, ENSG00000249112, ENSG00000249216, ENSG00000249219, ENSG00000249240, ENSG00000249249, ENSG00000249352, ENSG00000249372, ENSG00000249406, ENSG00000249494, ENSG00000249572, ENSG00000249590, ENSG00000249623, ENSG00000249673, ENSG00000249773, ENSG00000249898, ENSG00000250061,
ENSG00000250129, ENSG00000250222, ENSG00000250264, ENSG00000250272, ENSG00000250330, ENSG00000250522, ENSG00000250603, ENSG00000250651, ENSG00000250654, ENSG00000250698, ENSG00000250727, ENSG00000250815, ENSG00000250900, ENSG00000251151, ENSG00000251161, ENSG00000251164, ENSG00000251250, ENSG00000251301, ENSG00000251317, ENSG00000251378, ENSG00000251405, ENSG00000251445, ENSG00000251508, ENSG00000251535, ENSG00000251537,
ENSG00000251639, ENSG00000252139, ENSG00000252410, ENSG00000252719, ENSG00000252787, ENSG00000252839, ENSG00000253047, ENSG00000253049, ENSG00000253133, ENSG00000253227, ENSG00000253257, ENSG00000253320, ENSG00000253330, ENSG00000253348, ENSG00000253364, ENSG00000253390, ENSG00000253394, ENSG00000253496, ENSG00000253535, ENSG00000253543, ENSG00000253582, ENSG00000253603, ENSG00000253618, ENSG00000253633, ENSG00000253669,
ENSG00000253695, ENSG00000253887, ENSG00000253894, ENSG00000253907, ENSG00000253917, ENSG00000253981, ENSG00000254014, ENSG00000254067, ENSG00000254086, ENSG00000254091, ENSG00000254119, ENSG00000254163, ENSG00000254233, ENSG00000254240, ENSG00000254262, ENSG00000254275, ENSG00000254363, ENSG00000254427, ENSG00000254433, ENSG00000254450, ENSG00000254536, ENSG00000254610, ENSG00000254635, ENSG00000254638, ENSG00000254678,
ENSG00000254699, ENSG00000254732, ENSG00000254791, ENSG00000254854, ENSG00000254887, ENSG00000254929, ENSG00000254973, ENSG00000254979, ENSG00000255073, ENSG00000255104, ENSG00000255139, ENSG00000255144, ENSG00000255145, ENSG00000255234, ENSG00000255254, ENSG00000255292, ENSG00000255299, ENSG00000255326, ENSG00000255339, ENSG00000255427, ENSG00000255507, ENSG00000255508, ENSG00000255517, ENSG00000255568, ENSG00000255663,
ENSG00000255790, ENSG00000255835, ENSG00000255921, ENSG00000255966, ENSG00000256028, ENSG00000256077, ENSG00000256083, ENSG00000256100, ENSG00000256128, ENSG00000256164, ENSG00000256167, ENSG00000256206, ENSG00000256262, ENSG00000256353, ENSG00000256377, ENSG00000256385, ENSG00000256407, ENSG00000256514, ENSG00000256566, ENSG00000256591, ENSG00000256632, ENSG00000256681, ENSG00000256742, ENSG00000256825, ENSG00000256837,
ENSG00000256861, ENSG00000256966, ENSG00000257097, ENSG00000257155, ENSG00000257221, ENSG00000257303, ENSG00000257488, ENSG00000257489, ENSG00000257720, ENSG00000257808, ENSG00000257878, ENSG00000257912, ENSG00000258017, ENSG00000258038, ENSG00000258048, ENSG00000258082, ENSG00000258086, ENSG00000258168, ENSG00000258186, ENSG00000258256, ENSG00000258311, ENSG00000258325, ENSG00000258336, ENSG00000258358, ENSG00000258384,
ENSG00000258404, ENSG00000258457, ENSG00000258469, ENSG00000258529, ENSG00000258620, ENSG00000258623, ENSG00000258624, ENSG00000258665, ENSG00000258674, ENSG00000258675, ENSG00000258691, ENSG00000258704, ENSG00000258728, ENSG00000258752, ENSG00000258856, ENSG00000258924, ENSG00000258957, ENSG00000258973, ENSG00000258982, ENSG00000258999, ENSG00000259003, ENSG00000259053, ENSG00000259054, ENSG00000259066, ENSG00000259080,
ENSG00000259084, ENSG00000259088, ENSG00000259132, ENSG00000259241, ENSG00000259316, ENSG00000259349, ENSG00000259425, ENSG00000259467, ENSG00000259522, ENSG00000259562, ENSG00000259577, ENSG00000259595, ENSG00000259641, ENSG00000259687, ENSG00000259692, ENSG00000259709, ENSG00000259712, ENSG00000259747, ENSG00000259755, ENSG00000259784, ENSG00000259799, ENSG00000259826, ENSG00000259843, ENSG00000259856, ENSG00000259867,
ENSG00000259910, ENSG00000259943, ENSG00000259953, ENSG00000260000, ENSG00000260007, ENSG00000260018, ENSG00000260081, ENSG00000260101, ENSG00000260156, ENSG00000260173, ENSG00000260213, ENSG00000260219, ENSG00000260233, ENSG00000260342, ENSG00000260404, ENSG00000260420, ENSG00000260430, ENSG00000260443, ENSG00000260475, ENSG00000260493, ENSG00000260498, ENSG00000260519, ENSG00000260537, ENSG00000260565, ENSG00000260572,
ENSG00000260608, ENSG00000260669, ENSG00000260729, ENSG00000260735, ENSG00000260776, ENSG00000260778, ENSG00000260803, ENSG00000260806, ENSG00000260874, ENSG00000260923, ENSG00000260927, ENSG00000261067, ENSG00000261071, ENSG00000261092, ENSG00000261147, ENSG00000261215, ENSG00000261348, ENSG00000261349, ENSG00000261416, ENSG00000261423, ENSG00000261471, ENSG00000261496, ENSG00000261553, ENSG00000261595, ENSG00000261711,
ENSG00000261717, ENSG00000261761, ENSG00000261832, ENSG00000261886, ENSG00000262001, ENSG00000262099, ENSG00000262302, ENSG00000262633, ENSG00000262660, ENSG00000262879, ENSG00000263020, ENSG00000263063, ENSG00000263212, ENSG00000263219, ENSG00000263293, ENSG00000263307, ENSG00000263369, ENSG00000263370, ENSG00000263396, ENSG00000263585, ENSG00000263682, ENSG00000263862, ENSG00000263884, ENSG00000264057, ENSG00000264070,
ENSG00000264150, ENSG00000264176, ENSG00000264187, ENSG00000264193, ENSG00000264289, ENSG00000264488, ENSG00000264538, ENSG00000264545, ENSG00000264772, ENSG00000264845, ENSG00000264860, ENSG00000264907, ENSG00000264920, ENSG00000265233, ENSG00000265342, ENSG00000265469, ENSG00000265888, ENSG00000266086, ENSG00000266302, ENSG00000266441, ENSG00000266486, ENSG00000266527, ENSG00000266575, ENSG00000266904, ENSG00000266913,
ENSG00000266955, ENSG00000266959, ENSG00000267001, ENSG00000267002, ENSG00000267022, ENSG00000267110, ENSG00000267112, ENSG00000267120, ENSG00000267140, ENSG00000267142, ENSG00000267144, ENSG00000267145, ENSG00000267174, ENSG00000267179, ENSG00000267239, ENSG00000267265, ENSG00000267278, ENSG00000267282, ENSG00000267314, ENSG00000267322, ENSG00000267334, ENSG00000267335, ENSG00000267340, ENSG00000267395, ENSG00000267518,
ENSG00000267519, ENSG00000267526, ENSG00000267591, ENSG00000267598, ENSG00000267630, ENSG00000267634, ENSG00000267653, ENSG00000267676, ENSG00000267708, ENSG00000267740, ENSG00000267750, ENSG00000267751, ENSG00000267905, ENSG00000267986, ENSG00000268061, ENSG00000268133, ENSG00000268163, ENSG00000268400, ENSG00000268465, ENSG00000268643, ENSG00000268742, ENSG00000268744, ENSG00000268750, ENSG00000268784, ENSG00000268790,
ENSG00000268804, ENSG00000268858, ENSG00000268870, ENSG00000268889, ENSG00000268957, ENSG00000269139, ENSG00000269181, ENSG00000269243, ENSG00000269388, ENSG00000269473, ENSG00000269476, ENSG00000269519, ENSG00000269533, ENSG00000269590, ENSG00000269737, ENSG00000269749, ENSG00000269755, ENSG00000269761, ENSG00000269859, ENSG00000269921, ENSG00000270069, ENSG00000270090, ENSG00000270136, ENSG00000270177, ENSG00000270248,
ENSG00000270269, ENSG00000270299, ENSG00000270316, ENSG00000270344, ENSG00000270422, ENSG00000270604, ENSG00000270607, ENSG00000270620, ENSG00000270655, ENSG00000270673, ENSG00000270729, ENSG00000270753, ENSG00000270761, ENSG00000270896, ENSG00000270982, ENSG00000271048, ENSG00000271099, ENSG00000271361, ENSG00000271380, ENSG00000271414, ENSG00000271418, ENSG00000271443, ENSG00000271714, ENSG00000271741, ENSG00000271779,
ENSG00000271853, ENSG00000271888, ENSG00000271890, ENSG00000271918, ENSG00000271949, ENSG00000271991, ENSG00000272086, ENSG00000272104, ENSG00000272162, ENSG00000272192, ENSG00000272195, ENSG00000272250, ENSG00000272269, ENSG00000272282, ENSG00000272384, ENSG00000272438, ENSG00000272446, ENSG00000272524, ENSG00000272546, ENSG00000272556, ENSG00000272562, ENSG00000272617, ENSG00000272645, ENSG00000272677, ENSG00000272679,
ENSG00000272693, ENSG00000272721, ENSG00000272752, ENSG00000272772, ENSG00000272800, ENSG00000272815, ENSG00000272853, ENSG00000272869, ENSG00000272888, ENSG00000272894, ENSG00000272916, ENSG00000272921, ENSG00000272967, ENSG00000272994, ENSG00000273004, ENSG00000273015, ENSG00000273018, ENSG00000273025, ENSG00000273049, ENSG00000273062, ENSG00000273106, ENSG00000273154, ENSG00000273155, ENSG00000273184, ENSG00000273189,
ENSG00000273249, ENSG00000273269, ENSG00000273270, ENSG00000273272, ENSG00000273297, ENSG00000273331, ENSG00000273340, ENSG00000273345, ENSG00000273432, ENSG00000273537, ENSG00000273571, ENSG00000273596, ENSG00000273674, ENSG00000273677, ENSG00000273731, ENSG00000273734, ENSG00000273844, ENSG00000274114, ENSG00000274212, ENSG00000274322, ENSG00000274430, ENSG00000274760, ENSG00000274769, ENSG00000275011, ENSG00000275017,
ENSG00000275198, ENSG00000275294, ENSG00000275372, ENSG00000275645, ENSG00000275674, ENSG00000275772, ENSG00000275971, ENSG00000276087, ENSG00000276100, ENSG00000276140, ENSG00000276208, ENSG00000276413, ENSG00000276576, ENSG00000276755, ENSG00000276784, ENSG00000276805, ENSG00000276919, ENSG00000276991, ENSG00000277108, ENSG00000277188, ENSG00000277444, ENSG00000277460, ENSG00000277465, ENSG00000277511, ENSG00000277563,
ENSG00000277602, ENSG00000277732, ENSG00000277755, ENSG00000278013, ENSG00000278045, ENSG00000278050, ENSG00000278077, ENSG00000278144, ENSG00000278200, ENSG00000278333, ENSG00000278406, ENSG00000278419, ENSG00000278745, ENSG00000278773, ENSG00000278822, ENSG00000278896, ENSG00000278918, ENSG00000278952, ENSG00000278953, ENSG00000278962, ENSG00000278982, ENSG00000278999, ENSG00000279022, ENSG00000279029, ENSG00000279031,
ENSG00000279074, ENSG00000279086, ENSG00000279161, ENSG00000279164, ENSG00000279174, ENSG00000279243, ENSG00000279250, ENSG00000279306, ENSG00000279315, ENSG00000279320, ENSG00000279322, ENSG00000279362, ENSG00000279367, ENSG00000279368, ENSG00000279407, ENSG00000279422, ENSG00000279423, ENSG00000279427, ENSG00000279430, ENSG00000279446, ENSG00000279448, ENSG00000279491, ENSG00000279521, ENSG00000279576, ENSG00000279579,
ENSG00000279590, ENSG00000279591, ENSG00000279599, ENSG00000279601, ENSG00000279613, ENSG00000279666, ENSG00000279691, ENSG00000279695, ENSG00000279708, ENSG00000279744, ENSG00000279748, ENSG00000279775, ENSG00000279791, ENSG00000279799, ENSG00000279859, ENSG00000279865, ENSG00000279907, ENSG00000280002, ENSG00000280035, ENSG00000280051, ENSG00000280151, ENSG00000280157, ENSG00000280161, ENSG00000280167, ENSG00000280182,
ENSG00000280184, ENSG00000280186, ENSG00000280194, ENSG00000280211, ENSG00000280266, ENSG00000280277, ENSG00000280303, ENSG00000280326, ENSG00000280364, ENSG00000280426, ENSG00000280440, ENSG00000280530, ENSG00000280571, ENSG00000280649, ENSG00000280671, ENSG00000280734, ENSG00000280778, ENSG00000280852, ENSG00000280890, ENSG00000280904, ENSG00000280987, ENSG00000281010, ENSG00000281311, ENSG00000281446, ENSG00000281855,
ENSG00000281938, ENSG00000282199, ENSG00000282508, ENSG00000282682, ENSG00000282827, ENSG00000282836, ENSG00000282988, ENSG00000282995, ENSG00000282996, ENSG00000283023, ENSG00000283108, ENSG00000283138, ENSG00000283142, ENSG00000283143, ENSG00000283156, ENSG00000283196, ENSG00000283208, ENSG00000283224, ENSG00000283245, ENSG00000283246, ENSG00000283299, ENSG00000283321, ENSG00000283390, ENSG00000283515, ENSG00000283577,
ENSG00000283590, ENSG00000283623, ENSG00000283635, ENSG00000283679, ENTPD1, ENTPD1-AS1, ENTPD4, ENTPD6, ENTPD7, ENTR1, ENTREP1, ENTREP3, ENY2, EOGT, EOLA1, EOLA1-DT, EOLA2, EOLA2-DT, EP300, EP400P1, EPAS1, EPB41, EPB41L3, EPB41L4A, EPB41L4B,
EPC1, EPC2, EPCIP-AS1, EPG5, EPHA2, EPHA4, EPHB1, EPHX2, EPM2A-DT, EPM2AIP1, EPN1, EPN2, EPRS1, EPS15, EPS8, EPS8L1, EPS8L2, ERAL1, ERAP1, ERAP2, ERBB2, ERBB3, ERC1, ERC2, ERCC1,
ERCC2, ERCC3, ERCC5, ERCC6L2, ERCC6L2-AS1, EREG, ERF, ERG28, ERGIC1, ERGIC2, ERGIC3, ERH, ERI2, ERI3, ERICH1, ERICH6B, ERLEC1, ERLIN2, ERLN, ERMARD, ERN1, ERO1A, ERP44, ERRFI1, ERV3-1,
ERVFRD-1, ERVK3-1, ESAM, ESAM-AS1, ESCO1, ESCO2, ESF1, ESR2, ESRP1, ESRRA, ESRRB, ESS2, ESYT1, ESYT2, ETF1, ETFA, ETFB, ETFBKMT, ETFDH, ETS1, ETS1-AS1, ETS2, ETV2, ETV5, ETV6,
EVA1C, EVI2A, EVI5, EVI5L, EVL, EWSR1, EXD1, EXD2, EXO1, EXOC1, EXOC1L, EXOC2, EXOC3, EXOC3L4, EXOC4, EXOC5, EXOC6B, EXOC7, EXOC8, EXOG, EXOSC10, EXOSC3, EXOSC4, EXOSC5, EXOSC6,
EXOSC8, EXOSC9, EXT1, EXT2, EXTL3, EYA1, EYS, EZH1, F11, F11-AS1, F8, FAABTP, FAAH2, FAAP20, FABP3, FABP5P5, FABP6, FADS1, FADS3, FAF2, FAHD1, FAHD2A, FAM107B, FAM110A, FAM110C,
FAM111A, FAM111B, FAM117A, FAM120B, FAM120C, FAM124B, FAM131A, FAM133B, FAM135A, FAM13A, FAM13C, FAM149B1, FAM156A, FAM161A, FAM167A, FAM168A, FAM170A, FAM170B-AS1, FAM174A, FAM174A-DT, FAM174C, FAM184A, FAM185A, FAM186A, FAM186B,
FAM193A, FAM199X, FAM216A, FAM217B, FAM21EP, FAM220A, FAM222A, FAM222A-AS1, FAM222B, FAM227A, FAM228B, FAM229B, FAM234A, FAM241A, FAM24B, FAM27B, FAM3A, FAM3D-AS1, FAM43A, FAM43B, FAM47E, FAM50A, FAM53A, FAM76B, FAM78A,
FAM81A, FAM86C1P, FAM86EP, FAM86MP, FAM87B, FAM88B, FAM8A1, FAM91A1, FANCA, FANCD2, FANCI, FANCL, FANK1, FANK1-AS1, FAR2-AS1, FAR2P2, FARP2, FARS2, FARSB, FAS, FASTK, FASTKD3, FASTKD4, FASTKD5, FAT1,
FAT2, FAXDC2, FBLIM1, FBRS, FBXL14, FBXL16, FBXL17, FBXL18, FBXL19, FBXL20, FBXL22, FBXL3, FBXL5, FBXL8, FBXL9P, FBXO11, FBXO16, FBXO17, FBXO21, FBXO22, FBXO24, FBXO25, FBXO28, FBXO3, FBXO30,
FBXO31, FBXO33, FBXO34, FBXO34-AS1, FBXO36, FBXO38, FBXO4, FBXO42, FBXO45, FBXO48, FBXO5, FBXO6, FBXO7, FBXO8, FBXW2, FBXW5, FBXW7, FBXW8, FBXW9, FCAMR, FCER2, FCF1, FCHO1, FCHSD2, FCMR,
FCN1, FCRLB, FCSK, FDPS, FDPSP9, FDXACB1, FDXR, FECH, FEM1A, FEM1B, FER, FER1L4, FERMT1, FERMT2, FERMT3, FERRY3, FEZ2, FFAR3, FGD2, FGD3, FGD4, FGD5-AS1, FGD5P1, FGD6, FGF11,
FGF13, FGF18, FGF21, FGFBP2, FGFR1, FGFR4, FGR, FHAD1, FHDC1, FHIP1A, FHIP2B, FHL1P1, FHL2, FIBP, FICD, FIGNL1, FILIP1, FILIP1L, FIRRE, FIRRM, FIS1, FITM2, FIZ1, FKBP10, FKBP14,
FKBP15, FKBP1A, FKBP2, FKBP3, FKBP5, FKBP8, FKBP9, FKBPL, FKRP, FKTN, FKTN-AS1, FLAD1, FLCN, FLG-AS1, FLI1, FLII, FLJ13224, FLJ30679, FLJ33534, FLJ38576, FLNA, FLRT3, FLT3LG, FLVCR2, FLYWCH1,
FMC1, FMC1-LUC7L2, FMN1, FMNL3, FMO4, FMR1NB, FN1, FN3K, FN3KRP, FNBP4, FNDC3B, FNDC5, FNIP2, FNTA, FNTB, FO704657.1, FOCAD, FOCAD-AS1, FOLR1, FOS, FOSB, FOSL1, FOSL2, FOXA1, FOXJ3,
FOXK1, FOXK2, FOXL1, FOXN2, FOXP4-AS1, FOXRED1, FPR1, FRAS1, FRAT1, FRAT2, FREM1, FRG1, FRG1-DT, FRG1BP, FRG1HP, FRMD4A, FRMD4B, FRMD6, FRMD6-AS1, FRS2, FRS3, FRY, FRYL, FSAF1, FSCN1,
FSD1, FSD1L, FSD2, FSIP1, FSTL3, FTCD, FTCDNL1, FTH1, FTLP8, FTO, FTSJ1, FTSJ3, FUCA1, FUCA2, FUNDC1, FUNDC2, FUOM, FUS, FUT1, FUT3, FUZ, FXN, FXYD2, FXYD3, FXYD6,
FYN, FYRD1, FYTTD1, FZD2, FZD9, FZR1, G0S2, G2E3, G3BP1, G3BP2, G6PC3, G6PD, GAB2, GAB3, GABARAP, GABARAPL1, GABBR1, GABPA, GABPB1, GABPB2, GABRB3, GADD45A, GADD45B, GADD45G, GALC,
GALE, GALK2, GALM, GALNT1, GALNT10, GALNT11, GALNT18, GALNT4, GALNT6, GALNT7-DT, GALT, GAN, GANAB, GANC, GAPDH, GAPDHP22, GAPDHS, GAPVD1, GARIN1B, GARIN5A, GARNL3, GARS1, GART, GAS5, GAS6-DT,
GAS7, GATA2, GATAD2A, GATAD2B, GATB, GATC, GATD1, GBA1, GBA1LP, GBF1, GBP1P1, GCA, GCAT, GCC1, GCC2, GCC2-AS1, GCH1, GCHFR, GCLC, GCLM, GCNT2P1, GCSAM, GDA, GDAP1, GDAP2,
GDE1, GDF11, GDF15, GDF2, GDF5, GDF9, GDI1, GDPD1, GDPD5, GEM, GEMIN6, GEMIN7, GEMIN8, GET1, GET3, GET4, GFAP, GFER, GFI1, GFI1B, GFM1, GFM2, GFOD2, GFY, GGA1,
GGA2, GGA3, GGACT, GGCT, GGCX, GGPS1, GGT1, GHDC, GHET1, GHITM, GID4, GIHCG, GIN1, GINM1, GINS4, GIPC1, GIRGL, GIT2, GK, GKAP1, GLA, GLB1, GLB1L, GLCCI1, GLCE,
GLG1, GLI1, GLI4, GLIDR, GLIPR1, GLIPR1L2, GLIS1, GLO1, GLOD4, GLRX3, GLRX5, GLRX5P3, GLS, GLT8D1, GLT8D2, GLTPD2, GLUD1P2, GLUD1P3, GLUL, GLULP4, GLYR1, GM2A, GMEB2, GMFB, GMFG,
GMNN, GNA12, GNA15-DT, GNAI2, GNAI3, GNAO1, GNAO1-DT, GNAS, GNAZ, GNB1, GNB1-DT, GNB2, GNB5, GNE, GNG2, GNG3, GNG5, GNG7, GNG8, GNL1, GNL2, GNL3, GNPAT, GNPNAT1, GNPTG,
GNRHR2, GNS, GOLGA1, GOLGA2, GOLGA3, GOLGA5, GOLGA6L2, GOLGA6L7, GOLGA7, GOLGB1, GOLM2, GOLPH3, GOLPH3L, GOLT1A, GOLT1B, GON4L, GON7, GORASP1, GOSR1, GOSR2, GOT1, GOT1-DT, GOT2, GP6, GPALPP1,
GPAM, GPANK1, GPAT3, GPAT4, GPATCH2, GPATCH2L, GPATCH3, GPBP1, GPBP1L1, GPCPD1, GPD1L, GPER1, GPHRA, GPHRB, GPI, GPKOW, GPM6A, GPN1, GPN2, GPN3, GPNMB, GPR107, GPR108, GPR132, GPR137,
GPR137C, GPR146, GPR15, GPR152, GPR156, GPR160, GPR162, GPR171, GPR173, GPR176, GPR176-DT, GPR18, GPR183, GPR199P, GPR3, GPR35, GPR55, GPRASP1, GPRC5A, GPRC5C, GPRC5D-AS1, GPS2, GPSM2, GPSM3, GPT2,
GRAMD1B, GRAMD1C, GRAMD2B, GRAP2, GRB2, GREB1, GRHL2, GRHPR, GRID1, GRID1-AS1, GRID2, GRIK1-AS3, GRIN1, GRIN2A, GRIN3B, GRIPAP1, GRK4, GRK6, GRM7, GRM8, GRN, GRPEL1, GRSF1, GRWD1, GS1-24F4.2,
GSAP, GSDMA, GSDMD, GSDME, GSE1, GSK3B-DT, GSN, GSPT1, GSS, GSTCD, GSTK1, GSTO2, GSTP1, GSTZ1, GTF2A1, GTF2A1-AS1, GTF2A2, GTF2B, GTF2E2, GTF2F1, GTF2F2, GTF2H1, GTF2H2C, GTF2H3, GTF2H4,
GTF2I, GTF2IP12, GTF2IP4, GTF2IRD1P1, GTF2IRD2P1, GTF3A, GTF3AP2, GTF3C1, GTF3C2, GTF3C2-AS2, GTF3C5, GTPBP2, GTPBP3, GTPBP4, GUCD1, GUCY1A1, GUCY1B1, GUCY2D, GUF1, GUK1, GUSB, GUSBP1, GUSBP2, GVQW3, GXYLT1,
GYG1, GYPA, GYPB, GYPC, GYPE, GYS1, GZF1, H1-4, H2AC11, H2AC12, H2AC13, H2AC14, H2AC15, H2AC16, H2AC20, H2AC25, H2AC7, H2AC8, H2AZ1, H2AZ2, H2AZ2-DT, H2BC11, H2BC12, H2BC13, H2BC14,
H2BC15, H2BC16P, H2BC18, H2BC21, H2BC26, H2BC3, H2BC5, H2BC6, H2BC7, H2BC8, H3-3B, H3C10, H3C12, H3C9P, H3P1, H3P42, H3P46, H4C1, H4C11, H4C12, H4C16, H4C2, H4C3, H4C4, H4C5,
H4C8, H6PD, HABP4, HACD2, HACE1, HACL2, HADH, HADHA, HADHB, HAGH, HAL, HAP1, HAPLN1, HAPLN4, HAPSTR1, HARS1, HARS2, HAT1, HAUS2, HAUS4, HAUS5, HAUS5-DT, HAUS6, HAUS7, HAUS8,
HAVCR2, HAX1, HBE1, HBEGF, HBG2, HBP1, HBS1L, HCAR3, HCFC1, HCFC1R1, HCG18, HCG20, HCG27, HCN3, HDAC1, HDAC10, HDAC2, HDAC4, HDAC4-AS1, HDAC5, HDAC6, HDAC7, HDAC8, HDDC2, HDGF,
HDLBP, HEATR1, HEATR5A, HEATR5A-DT, HEBP2, HECA, HECTD1, HECTD2, HECTD3, HECTD4, HECW2, HEG1, HELB, HELZ2, HEMGN, HEMK1, HEMK2, HEPH, HERC1, HERC3, HERC4, HERC5, HERPUD1, HERPUD2, HERPUD2-AS1,
HES1, HES4, HEXA, HEXA-AS1, HEXB, HEXIM1, HEXIM2, HEY1, HEYL, HFE, HFM1, HGD, HGFAC, HGS, HGSNAT, HHAT, HHIP, HIBADH, HIBCH, HIF1A, HIF1AN, HIGD1A, HIGD2B, HIKESHI, HILPDA,
HILPDA-AS1, HINFP, HINT2, HINT3, HIP1, HIPK1, HIPK1-AS1, HIPK3, HIRA, HIRIP3, HISLA, HIST1H3B, HIVEP1, HIVEP3, HJURP, HJV, HK1, HKDC1, HLA-DMB, HLA-DOB, HLA-DQA1, HLA-DQB1, HLA-E, HLA-F-AS1, HLA-L,
HLCS-AS1, HLF, HM13, HMBOX1, HMBS, HMCN1, HMG20A, HMG20B, HMGA1, HMGB1, HMGB3, HMGB3P14, HMGB3P22, HMGCL, HMGCS1, HMGN1, HMGN2, HMGN3-AS1, HMGN5, HMGXB4, HMMR, HMOX2, HNRNPA0, HNRNPA1, HNRNPA1P49,
HNRNPA2B1, HNRNPC, HNRNPD, HNRNPDL, HNRNPF, HNRNPH1, HNRNPH2, HNRNPH3, HNRNPL, HNRNPLL, HNRNPR, HNRNPU, HNRNPUL1, HOGA1, HOMER1, HOMER2, HOMER3, HOMEZ, HOOK2, HOXB3, HOXB9, HOXC-AS1, HOXC10, HOXC13, HOXC4,
HOXC5, HOXC6, HOXC9, HPCA, HPCAL1, HPD, HPN, HPRT1, HPS3, HPS4, HPS5, HRAS, HRC, HRK, HS1BP3, HS2ST1, HS3ST3A1, HSD11B1, HSD11B1-AS1, HSD17B1-AS1, HSD17B11, HSD17B12, HSD17B14, HSD17B4, HSD17B6,
HSD17B7, HSD17B7P2, HSD3B7, HSF1, HSF2, HSF2BP, HSP90AA1, HSP90AB1, HSP90B1, HSPA12A, HSPA13, HSPA14, HSPA1A, HSPA1L, HSPA4, HSPA5, HSPA5-DT, HSPA9, HSPB1, HSPB6, HSPB9, HSPBAP1, HSPBP1, HSPD1, HSPE1
